response to light stimulus
Homo sapiens, Harmonizome dataset GO Biological Process Annotations 2023

Any process that results in a change in state or activity of a cell or an organism (in terms of movement, secretion, enzyme production, gene expression, etc.) as a result of a light stimulus, electromagnetic radiation of wavelengths classified as infrared, visible or ultraviolet light. (Gene Ontology, GO_0009416)

Link: http://amigo.geneontology.org/amigo/term/GO_0009416
Set type: biological process
Association: gene-biological process associations from curated gene annotations
Measurement: association by literature curation

Genes (61):
AANAT, BRSK1, CCAR2, CDKN2D, CIRBP, CLOCK, COPS3, CPT1B, CRY1, CRY2, DCT, DDB2, DRD2, ELANE, ERCC3, ERCC4, ERCC5, ERCC8, FECH, GNAT1, GPR52, GPR88, GTF2H2, LOC101060233, MAP2K7,
MAP4K3, MAPK10, MAPK8, MEN1, MSH6, OPN1LW, OPN1MW, OPN1MW2, OPN1SW, OPN3, OPN4, OPN5, PCLAF, POLD1, PRIMPOL, REV1, RGR, RHO, RRH, SERPINB13, SIRT6, SLC24A1, SLC24A4, SPRTN, TNFSF13B,
TP53I13, TRIM32, TRPM1, TYR, UBE2A, UBE2B, UBE4B, USF1, USP1, UVSSA, ZRANB3
